# essential fructosuria

Organism: Rattus norvegicus
Source: Rat Genome Database disease ontology annotations
Evidence codes: ISO sequence orthology

A carbohydrate metabolic disorder characterized by elevated fructose levels in the blood and urine following ingestion of fructose and related sugars that has material basis in homozygous or compound heterozygous mutation in KHK on chromosome 2p23.3.

Genes annotated directly (1):
- Khk (ketohexokinase): ISO from OMIM; ISO from CTD PMID:18035330; ISO from ClinVar PMID:19237742; 1 more

Identifier: DOID:0111680
Synonyms: Essential benign fructosuria; fructokinase deficiency; Fructosuria; Hepatic fructokinase deficiency; Ketohexokinase deficiency
Parent terms: is a autosomal recessive disease; is a Fructose Metabolism, Inborn Errors
